Organism: Mus musculus
Source: miEAA, TransmiR Transcription factors precursor

microRNAs (12):
mmu-mir-196b, mmu-mir-10a, mmu-mir-6769b, mmu-mir-483, mmu-mir-693, mmu-mir-5120, mmu-mir-183, mmu-mir-101c, mmu-mir-96, mmu-mir-3063, mmu-mir-664, mmu-mir-7b

microRNA set: Cbx8
